Organism: Homo sapiens
Source: Probes & Drugs

Targets (12):
- AMPC: biochemical pActivity 6.25
- CYP1A2 (cytochrome P450 family 1 subfamily A member 2): biochemical pActivity 4.4
- CYP2C9 (cytochrome P450 family 2 subfamily C member 9): biochemical pActivity 4.4
- CYP3A4 (cytochrome P450 family 3 subfamily A member 4): biochemical pActivity 5.6
- HIF1A (hypoxia inducible factor 1 subunit alpha): biochemical pActivity 4.8
- LAP (Laryngeal adductor paralysis): biochemical pActivity 5.13
- MPC1L (mitochondrial pyruvate carrier 1 like): inhibitor; biochemical pActivity 5.34
- MPC2 (mitochondrial pyruvate carrier 2): inhibitor; biochemical pActivity 5.34
- NPSR1 (neuropeptide S receptor 1): biochemical pActivity 5.5
- PMP22 (peripheral myelin protein 22): biochemical pActivity 4.02
- RORC (RAR related orphan receptor C): biochemical pActivity 4.5
- TSHR (thyroid stimulating hormone receptor): biochemical pActivity 4.4

Compound: LONIDAMINE
